response to dexamethasone
Homo sapiens, Harmonizome dataset GO Biological Process Annotations

Any process that results in a change in state or activity of a cell or an organism (in terms of movement, secretion, enzyme production, gene expression, etc.) as a result of a dexamethasone stimulus. (Gene Ontology, GO_0071548)

Link: http://amigo.geneontology.org/amigo/term/GO:0071548
Set type: biological process
Association: gene-biological process associations from curated gene annotations
Measurement: association by literature curation

Genes (21):
- AGTR2 (angiotensin II receptor type 2)
- AQP1 (aquaporin 1 (Colton blood group))
- ARG1 (arginase 1)
- ASS1 (argininosuccinate synthase 1)
- CASP9 (caspase 9)
- CCL2 (C-C motif chemokine ligand 2)
- CPS1 (carbamoyl-phosphate synthase 1)
- CRH (corticotropin releasing hormone)
- EDN1 (endothelin 1)
- EGFR (epidermal growth factor receptor)
- FBXO32 (F-box protein 32)
- FECH (ferrochelatase)
- IL6 (interleukin 6)
- MSTN (myostatin)
- PLAT (plasminogen activator, tissue type)
- SERPINF1 (serpin family F member 1)
- SMYD3 (SET and MYND domain containing 3)
- STAR (steroidogenic acute regulatory protein)
- TFAP4 (transcription factor AP-4)
- TGFB1 (transforming growth factor beta 1)
- TRIM63 (tripartite motif containing 63)
